zymogen granule
Homo sapiens, Harmonizome dataset GO Cellular Component Annotations 2025

A membrane-bounded, cytoplasmic secretory granule found in enzyme-secreting cells and visible by light microscopy. Contain zymogen, an inactive enzyme precursor, often of a digestive enzyme. (Gene Ontology, GO_0042588)

Link: http://amigo.geneontology.org/amigo/term/GO:0042588
Set type: cellular component
Association: gene-cellular component associations from curated gene annotations
Measurement: association by literature curation

Genes (7):
- CUZD1 (CUB and zona pellucida like domains 1)
- DMBT1 (deleted in malignant brain tumors 1)
- GP2 (glycoprotein 2)
- SLC30A2 (solute carrier family 30 member 2)
- TMED10 (transmembrane p24 trafficking protein 10)
- TMED2 (transmembrane p24 trafficking protein 2)
- VAMP2 (vesicle associated membrane protein 2)
